Organism: Homo sapiens
Source: Enrichr library DisGeNET
Set type: genes associated with a disease
Resource: https://www.disgenet.org

Genes (17):
- PDGFRA (platelet derived growth factor receptor alpha)
- NIBAN1 (niban apoptosis regulator 1)
- LIN28A (lin-28 RNA binding posttranscriptional regulator A)
- ETFA (electron transfer flavoprotein subunit alpha)
- NGF (nerve growth factor)
- TP53 (tumor protein p53)
- CDKN3 (cyclin dependent kinase inhibitor 3)
- MGMT (O-6-methylguanine-DNA methyltransferase)
- OLIG2 (oligodendrocyte transcription factor 2)
- CDKN2A (cyclin dependent kinase inhibitor 2A)
- SMARCB1 (SWI/SNF related BAF chromatin remodeling complex subunit B1)
- MUC1 (mucin 1, cell surface associated)
- NGFR (nerve growth factor receptor)
- DNMT3B (DNA methyltransferase 3 beta)
- EGFR (epidermal growth factor receptor)
- MYCN (MYCN proto-oncogene, bHLH transcription factor)
- CADPS (calcium dependent secretion activator)

Gene set: Central Nervous System Embryonal Tumor, Not Otherwise Specified
